Organism: Homo sapiens
Source: DrugCentral

Targets (11):
- CYP19A1 (cytochrome P450 family 19 subfamily A member 1): pIC50 4.32; enzyme
- F3 (coagulation factor III, tissue factor): pIC50 4.39; membrane receptor
- FABP3 (fatty acid binding protein 3): pKd 9.7; cytosolic other
- FABP4 (fatty acid binding protein 4): pIC50 6; cytosolic other
- FFAR1 (free fatty acid receptor 1): agonist; pEC50 5.7; gpcr
- FFAR4 (free fatty acid receptor 4): agonist; pEC50 5.89; gpcr
- KCNB1 (potassium voltage-gated channel subfamily B member 1): activator; pEC50 5.6; ion channel
- PPARA (peroxisome proliferator activated receptor alpha): pKd 8.32; nuclear hormone receptor
- PPARD (peroxisome proliferator activated receptor delta): pIC50 5; nuclear hormone receptor
- PPARG (peroxisome proliferator activated receptor gamma): pIC50 5.21; nuclear hormone receptor
- PTGS1 (prostaglandin-endoperoxide synthase 1): pIC50 4.89; enzyme

Compound: linoleic acid
